dental pulp
Homo sapiens, TISSUES (Jensen lab), knowledge channel; confidence from 1 to 5

The soft sensitive tissue that fills the central cavity of a tooth.

Identifier: BTO:0000339
Parent terms: part of tooth
Child terms with annotated genes: odontoblast (2); odontoclast (1)
Aspect: BrendaTissueOBO

Genes annotated directly (3):
- CEMP1 (cementum protein 1): confidence 4, UniProtKB-RC
- MMP20 (matrix metallopeptidase 20): confidence 4, UniProtKB-RC
- FNDC3A (fibronectin type III domain containing 3A): confidence 4, UniProtKB-RC
